Gene list: PMC5840545-EMMM-10-e8046-s003.xlsx-NO Related miR-29 targets-Genes Related To NO Or ROS GO And Qiagen NO Pathway ROS1
Species: Homo sapiens
Database: Enrichr library Rummagene kinases
Study: PMC5840545
Set type: gene sets mined from supplementary tables of open-access papers
Resource: https://rummagene.com/

Genes (253):
AATF, ACE, ACE2, ACOD1, ACP5, ACVR2A, ADCYAP1, ADM, ADORA1, ADRA2A, ADRB2, AGT, AGTR1, AGTR2, AKR1C1, AKR1C2, AKR1C3, AKR1C4, AKT1, ALOX12, AOX1, APLN, APOA4, APOE, ARG2,
ATOX1, ATP5IF1, ATP7A, BCL2, BCO2, BIRC3, BMP7, BNIP3, CALCA, CALM1, CAMK1, CAT, CAV1, CAV3, CBS, CCL2, CCN1, CCN2, CCS, CD36, CDKN1A, CFTR, CHURC1-FNTB, CNR1, CNR2,
CPS1, CRYAB, CSDE1, CYB5R4, CYBA, CYBB, CYGB, CYP1A1, CYP1A2, DDAH2, DDIT4, DHFR, DHFR2, DLG4, DNM2, DRD5, DUOX1, DUOX2, DUOXA1, DUSP1, DYNLL1, EDN1, EGFR, ENG, EPHX2,
EPX, ESR1, F2, F2RL1, FANCC, FBLN5, FCER2, FNTB, FOXM1, GADD45A, GCH1, GCHFR, GJA5, GLA, GLRX2, GLS2, GPER1, GPR156, GPX1, GPX2, GPX3, GPX4, GPX5, GPX6, GRB2,
GRIN2D, GSS, GSTP1, HBA1, HBA2, HBB, HBD, HDAC6, HIF1A, HMGCR, HMOX1, HP, HPR, HSP90AA1, HSP90AA4P, HSP90AB1, HSP90AB3P, HTR2B, IER3, IL10, IL18, IL19, INS, JAK2, KDR,
KRAS, KRT1, LPO, LYPLA1, MAPK14, MAPK9, MBL2, MPO, MPV17, MPV17L, MSRA, MT3, NAMPT, NCF1, NCF1B, NCF1C, NCF2, NDUFA13, NDUFS1, NDUFS3, NDUFS4, NFE2L2, NME5, NNT, NOD2,
NOS1, NOS1AP, NOS2, NOS3, NOSIP, NOSTRIN, NOX1, NOX3, NOX4, NOXA1, NOXO1, NPPB, NPPC, NPR1, NPR3, NQO1, NUDT1, OXR1, P2RX7, P2RY1, P2RY2, PARK7, PAX2, PDGFB, PDGFRB,
PDK3, PDK4, PGGT1B, PID1, PLA2G6, PLA2R1, PMAIP1, PNKP, PPP3CA, PRDX1, PRDX2, PRDX3, PRDX4, PRDX5, PRDX6, PREX1, PRG3, PRKAR1B, PRKCA, PRKCD, PRKG2, PRKN, PRNP, PTK2, PTK2B,
PTPRM, PTS, PXDN, RAC1, RAC2, RIPK1, RNF41, RNF7, ROMO1, SCARA3, SCARB1, SCRT2, SELENOP, SELENOS, SFTPD, SGK2, SH3PXD2A, SH3PXD2B, SIRT2, SIRT5, SMTNL1, SOD1, SOD2, SOD3, SPR,
SRXN1, SYK, TESMIN, TFAP2A, TGFB1, TGFBR2, THBS1, TIGAR, TLR2, TLR4, TLR9, TP53, TPO, TSPO, TTN, TUSC2, TXNRD1, TXNRD2, UCN, UTS2, UTS2B, UTS2R, VIP, WASL, XDH,
ZC3H12A, ZDHHC21, ZNF205
